Gene set: rfc
Species: Homo sapiens
Database: Harmonizome dataset GeneRIF Biological Term Annotations
Set type: biological term
Association: gene-biological term associations from literature-supported statements describing functions of genes
Measurement: association by literature curation

Genes (15):
RAD17, SLC19A2, LIG1, POLE, RFC1, CHTF18, TYMS, HLTF, SLC19A1, DSCC1, FEN1, CHTF8, PCNA, SLC46A1, MTHFR
